nuclear replication fork
Candidozyma auris, Gene Ontology annotations

The Y-shaped region of a nuclear replicating DNA molecule, resulting from the separation of the DNA strands and in which the synthesis of new strands takes place. Also includes associated protein complexes.

Identifier: GO:0043596
Parent terms: is a replication fork; part of nuclear chromosome
Child terms with annotated genes: nuclear replisome (3)
Aspect: cellular component
Evidence codes: IEA electronic annotation

Genes annotated directly: located in, IEA (4):
- B9J08_001675
- B9J08_004578
- B9J08_004693
- B9J08_005241

Further genes annotated to more specific terms (3):
- B9J08_001960
- B9J08_004301
- B9J08_002539
